2',3'-cyclic GMP-AMP synthase activity
Xenopus tropicalis, Gene Ontology annotations

Catalysis of the reaction: ATP + GTP = 2 diphosphate + cyclic G-P(2'-5')A-P(3'-5') (cyclic 2',3' GAMP).

Identifier: GO:0061501
Synonyms: 2',3' cyclic GMP-AMP synthase activity; 2',3' cyclic-GMP-AMP synthase activity; cyclic 2',3' GAMP synthase activity
Parent terms: is a cyclic GMP-AMP synthase activity
Aspect: molecular function
Evidence codes: IBA biological aspect of ancestor; IEA electronic annotation

Genes annotated directly (1):
- cgas (cyclic GMP-AMP synthase): enables, IEA; IBA
